Curated Gene Ontology annotations of one organism
Evidence codes: EXP inferred from experiment

extracellular region (cellular component, GO:0005576)
- P0DV61 (Tick defensin 2): located in, EXP PMID:23553969

Organism: Ornithodoros savignyi
